# PC-3 cell

Organism: Homo sapiens
Source: Enrichr library Tissue Protein Expression from ProteomicsDB
Set type: proteins with high abundance in a cell line or tissue by mass spectrometry
Resource: https://www.proteomicsdb.org/

Genes (301):
ABO ACTL6B ADARB2 ADCY8 ADGRE1 AK8 AKIRIN1 ALKBH2 ALKBH8 AMBRA1 ANKAR ANKRD18A ANKRD39 ANXA10 ANXA2P2 APBA2 AREG ARNT ASB8 ASZ1 ATRNL1 AURKAIP1 B3GALT6 BCDIN3D BLTP3B
BPIFB4 C14orf93 C1orf87 CABYR CACNA1F CC2D2B CCDC141 CCNC CCNI CD274 CDADC1 CDCA4 CDHR3 CDIN1 CEBPA CENPS CEP76 CFAP410 CHRM5 CIITA CINP COL13A1 CRIM1 CSTL1 CXCL6
DDO DDX53 DENND2A DENND5A DFFB DGAT2 DMKN DOCK3 DUS1L DUSP6 EDARADD ELAVL2 ELL3 ENC1 EPC2 EPHA5 F2R F2RL1 FAM117B FAM120C FAM181B FAM81A FAM89B FAM9B FAR2
FBXO25 FBXO45 FGFBP1 FLVCR1 FOLH1B FOXP4 GLI3 GLTPD2 GNG13 GPR52 GRID2IP GRM5 GTF3A GTPBP8 H1-8 HAS3 HAUS2 HCFC2 HEMK1 HGF HILPDA HPS1 HRH4 IFNA2 IL13RA1
IMMP2L INHBE INKA2 KATNA1 KCNH1 KCTD15 KCTD3 KDM6A KLHL18 KLHL26 KLHL3 KLHL38 LAPTM4A LAPTM4B LARGE1 LCA5L LCN10 LDOC1 LEKR1 LEPR LGALS12 LHFPL7 LINC00208 LRP10 LRRC23
LTO1 LZTS2 MAGEA4 MAGEB6 MAML2 MARK4 MBIP MCOLN1 MCTP2 METTL4 MID1IP1 MKX MMACHC MMADHC MOBP MS4A14 MSMP MTHFD2L MTMR10 MXD3 NBR1 NDST2 NDUFB2 NIPAL3 NOS1
NOTCH1 NR2E3 NTN4 NUS1 NYAP2 OAZ1 OLFM2 OR2L8 OR4D11 OR52R1 ORMDL1 P2RY8 PAG1 PAPPA2 PAXIP1 PCBP4 PCDHGA9 PDE4C PDE7B PFKFB1 PFKFB4 PHF19 PINX1 PKIA PKIB
PLA2G4B PLA2G7 PLEKHB2 PLK2 PLXNA2 PNRC2 POLR3G PPP1R36 PRADC1 PRELID1 PRELID3B PRSS12 PRSS33 PSD PXDC1 RASD1 RASL10B RBM7 REG4 RELL2 REX1BD RGS2 RHOBTB3 RHPN1 RIN2
RIOK3 RNF10 RNF115 RNF149 RNF157 RNFT1 RPH3A RPP21 RPS6KA6 RTL8A SBF2 SCN10A SCN4A SEC14L3 SECTM1 SESN3 SHC4 SIAH1 SIX4 SKA2 SKI SLC15A2 SLC22A16 SLC25A37 SLC25A44
SLC28A1 SLC49A4 SLC4A3 SLC50A1 SLC9C2 SLCO4A1 SLIT3 SNX11 SOX15 SPA17 SSBP4 ST3GAL1 STEAP1 STYX SYT17 TAF13 TDRD6 TECPR2 TECTA TEK TGFA TIMP4 TLE1 TLR10 TM7SF3
TMEM127 TMEM129 TMEM18 TMEM238 TMEM59 TNFRSF21 TNR TRAF5 TRAT1 TRIM58 TRNP1 TRPC6 TRPM2 TRPS1 TSPYL3 TTC23 TUT4 TXLNB TYW3 UBTD2 UCP1 VGLL3 VHL VOPP1 WDCP
WDR72 WDR83OS YAE1 YPEL3 ZBTB11 ZBTB9 ZCCHC24 ZCRB1 ZDHHC12 ZFAND5 ZHX3 ZNF217 ZNF273 ZNF343 ZNF367 ZNF540 ZNF569 ZNF57 ZNF664 ZNF738 ZNF773 ZNF784 ZNF804A ZNF880 ZPLD1
ZSCAN18
